# dendritic tree

Organism: Canis lupus familiaris
Source: Gene Ontology annotations
Aspect: cellular component
Further genes annotated only to more specific terms: 360
Evidence codes: IEA electronic annotation

The entire complement of dendrites for a neuron, consisting of each primary dendrite and all its branches.

Genes annotated directly (2):
- RIT2 (Ras like without CAAX 2): located in, IEA
- ELOVL5 (ELOVL fatty acid elongase 5): located in, IEA

Identifier: GO:0097447
Parent terms: is a neuron projection; part of somatodendritic compartment
Child terms with annotated genes: dendrite (361)
